Set: Nystagmus 1 congenital X- linked
Species: Homo sapiens
Database: Enrichr library Rare Diseases GeneRIF Gene Lists
Set type: genes associated with a disease
Resource: https://www.ncbi.nlm.nih.gov/gene/about-generif

Genes (14):
GNAT1, CABP4, TYR, CACNA1F, TRPM1, GABPA, OCA2, GPR179, GRM6, GPR143, LRIT3, FRMD7, NYX, MC1R
